hyperphosphatasia with impaired intellectual development syndrome 4
Rattus norvegicus, Alliance of Genome Resources disease annotations

A hyperphosphatasia with impaired intellectual development syndrome that has material basis in homozygous or compound heterozygous mutation in the PGAP3 gene on chromosome 17q12.

Identifier: DOID:0070436
Synonyms: glycosylphosphatidylinositol biosynthesis defect 10; glycosylphosphatidylinositol biosynthesis defect 62; GPIBD10; GPIBD62; HPMRS4; HYPERPHOSPHATASIA WITH INTELLECTUAL DISABILITY SYNDROME 4
Parent terms: is a hyperphosphatasia with impaired intellectual development syndrome; is a Glycosylphosphatidylinositol Deficiency
Evidence codes: IEA electronic annotation

Associated genes (1):
- Pgap3 (post-GPI attachment to proteins phospholipase 3): implicated via orthology, IEA based on PGAP3 (Hsa)
